Organism: Drosophila melanogaster
Source: FlyEnrichr library GO Biological Process 2018
Set type: genes annotated to a Gene Ontology biological process

Genes (21):
RpS3, en, ebi, Debcl, grim, N, msk, psidin, Tip60, hpo, rpr, MAGE, fwe, RpL14, futsch, Naa20A, pix, Naam, Pink1, TER94, TBPH

Set: regulation of neuron apoptotic process (GO:0043523)
